Organism: Mus musculus
Source: Enrichr library MGI Mammalian Phenotype 2017
Set type: genes associated with a phenotype

Genes (11):
Apcs, Apoa2, App, Cst3, Ctsb, Ctsk, Il2, Mme, Nckap1l, Relb, Zdhhc13

Gene list: MP:0000604 amyloidosis
